# oleoyl-CoA ligase activity

Organism: Macaca mulatta
Source: Gene Ontology annotations
Aspect: molecular function
Evidence codes: IBA biological aspect of ancestor; IEA electronic annotation

Catalysis of the reaction: ATP + oleic acid + CoA = AMP + diphosphate + oleoyl-CoA.

Genes annotated directly (3):
- ACSL5 (acyl-CoA synthetase long chain family member 5): enables, IEA
- SLC27A1 (solute carrier family 27 member 1): enables, IEA; IBA
- SLC27A4 (solute carrier family 27 member 4): enables, IEA; IBA

Identifier: GO:0090434
Synonyms: oleoyl-CoA synthetase activity
Parent terms: is a long-chain fatty acid-CoA ligase activity
